Organism: Canis lupus familiaris
Source: Gene Ontology annotations
Aspect: biological process
Evidence codes: IBA biological aspect of ancestor; IEA electronic annotation

Genes annotated directly (4):
- TRIP4 (thyroid hormone receptor interactor 4): involved in, IBA; IEA
- NEMF (nuclear export mediator factor): involved in, IBA; IEA
- LTN1 (listerin E3 ubiquitin protein ligase 1): involved in, IEA; IBA
- RNF10 (ring finger protein 10): involved in, IBA; IEA

Genes annotated directly: involved in, IEA (4):
- ZNF574 (zinc finger protein 574)
- RIOK3 (RIO kinase 3)
- ASCC2 (activating signal cointegrator 1 complex subunit 2)
- ASCC3 (activating signal cointegrator 1 complex subunit 3)

GO term: ribosome-associated ubiquitin-dependent protein catabolic process
The chemical reactions and pathways resulting in the breakdown of a protein or peptide encoded by an aberrant message and associated with a stalled ribosome. Degradation is initiated by the covalent attachment of a ubiquitin group, or multiple ubiquitin groups, to the ribosome-associated protein.
Identifier: GO:1990116
Synonyms: ribosome-associated ubiquitin-dependent protein breakdown; ribosome-associated ubiquitin-dependent protein catabolism; ribosome-associated ubiquitin-dependent protein degradation
Parent terms: is a proteasome-mediated ubiquitin-dependent protein catabolic process
Child terms with annotated genes: CAT tailing (1)
